Organism: Rattus norvegicus
Source: Rat Genome Database disease ontology annotations
Evidence codes: ISO sequence orthology

Genes annotated directly (2):
- Arid2 (AT-rich interaction domain 2): ISO from ClinVar PMID:26580448
- Ctcf (CCCTC-binding factor): ISO from ClinVar PMID:24130125

Disease: desmoplastic/nodular medulloblastoma
A medulloblastoma that is characterized by the presence of nodular, collagenous areas which do not contain reticulin, surrounded by hypercellular areas which contain an intercellular reticulin fiber network.
Identifier: DOID:3873
Synonyms: nodular medulloblastoma
Parent terms: is a medulloblastoma
